Gene set: Lobule III, granular layer
Species: Mus musculus (genes given as human orthologs)
Database: Harmonizome dataset Allen Brain Atlas Adult Mouse Brain Tissue Gene Expression Profiles
Set type: tissue
Association: gene-tissue associations by differential expression of gene across tissues
Measurement: gene expression by in situ hybridization

High expression (1146):
GPR55, SLC46A1, ZNF394, ADGRG6, ANKRD12, NPAS3, SYNE1, HEATR3, NAT8B, MANBA, CKAP4, ST8SIA5, GRIA4, CHML, ARRB1, FOXK2, AASDH, LHPP, DYTN, PCDHGB3, DUSP10, ZDHHC1, SOX9, EEF1AKMT1, PTPRM,
MAB21L4, DCUN1D5, RNF112, DRG2, GNA13, B3GNT5, TMEM94, PDHX, PCDHGA1, B3GALNT2, RHOC, SLC25A40, CCDC17, FAR2, GDPD1, GPR180, PTCHD4, AFF1, CEP126, FMC1, ARHGAP31, MRPL9, BTBD3, CXCL14, DAP,
FAM78B, CALHM2, PCBP4, THEM4, IDE, LHX1, RAB33B, EMC7, LRIG1, CDH22, RICTOR, UQCR10, LIN28A, DNHD1, CCDC28B, APH1B, LRRC71, WDR38, KCNN3, SEPTIN2, PCSK6, MTCL1, HSD11B1, PREX2, ARHGAP5,
KNDC1, APPL2, OGG1, ALPK2, ZNF445, TEX261, CYTH3, ZNF14, SNAPC3, PDE5A, KITLG, LRRFIP1, GPR37L1, CASQ2, SERF2, EN2, EFHB, SLAIN2, CHN2, COXFA4L2, PITPNM1, TMEM64, CDK5RAP2, FANCI, ZNF142,
CLCN7, PPP6R2, CERK, NR1H4, ASTN2, OPN3, G6PD, CFAP300, RNF19B, PRKG1, PEX13, SPRY3, PRAG1, DIPK2A, QRSL1, NRG3, GAREM2, DGKZ, MPZL1, SLC41A3, NTM, FAAP100, CBLL1, IL7, CNR1,
RFX4, TSPAN11, FGD3, DCAF6, TJP2, TMEM47, LAMTOR3, ZNF266, DYRK2, PHC2, UAP1L1, NWD1, BZW2, FNIP2, OPTC, KDM2B, HTR1B, SAT1, OR10C1, RAD9A, RELA, SFR1, PPP1R17, CNKSR1, PAQR6,
RAB43, SLC9A3, MIS18BP1, PLXDC1, RXYLT1, KCNT1, GPR63, FAM107B, RAF1, NLRP10, SLC25A18, ERRFI1, TTLL5, PCDHAC2, PAXBP1, PYGL, SVIL, FOXP4, KRT5, ACOT2, KCNIP1, CEP76, ZDHHC14, GPHB5, CBLN1,
ABLIM1, THSD7A, CDK2AP2, RDH11, PDE9A, PPT2, STRN3, RPTOR, SLC22A4, EDNRB, LXN, DIPK1B, MPEG1, DEGS1, KRT27, PTPRZ1, ATP2A3, HYKK, CTHRC1, LOC100507656, RAB5C, PLS1, EDEM3, FGF7, HOMER3,
POLR3K, PARP4, MCC, HOPX, WIZ, SLC6A1, MYORG, PPM1B, CDC42EP4, ARAP2, CDC42BPA, RIMS2, TRPC3, ABCD3, RO60, TST, DCK, NREP, LGI4, CORO2B, HEPACAM, CDK17, SYNDIG1, PRSS57, PDCL,
SEC61A1, NRN1L, MYEF2, LOC100132146, PROK2, PPFIA1, ITGB1BP1, CLDND1, ITPRIPL2, CRHR1, HEATR5A, RAG2, LRP8, VIM, SPECC1, TOMM40L, LGR4, FCGBP, ANO6, RELN, GNG13, NRG2, HDAC8, ABCG1, WFDC1,
CADM3, ACSBG1, NEUROD1, KRT76, FLVCR1, RMDN3, GDF10, PEPD, HBEGF, AP2A1, SLC35C1, BCAR1, C1orf21, CDAN1, HIPK2, PLEKHD1, PPTC7, SLC4A4, GLRX2, HTRA1, SAYSD1, TFCP2L1, VAPA, DGCR2, PRPF38B,
UBE2L3, FCHSD1, ARAP1, METRN, PBK, PSD2, NEXN, IER3IP1, MIA3, MRPL53, FAM107A, TSPAN9, KMT2A, MTSS1, GRID2, PIGK, CARD6, PXN, HK2, EXOSC1, SFXN5, CDKN1B, JUP, LCAT, PTPN22,
HES3, GABRG2, PATJ, FOXO3, CEP295NL, HNRNPM, GRIN2C, RASEF, DIRAS2, ICMT, SNRNP200, PPP6R1, PTPRR, CRTAM, SELENOS, WFDC5, LAPTM4B, PDP2, SNRK, SPSB1, THEMIS, CEP72, THAP12, INPP4A, INTS11,
SETD4, MMP24, AQP4, NEU4, MAST1, ODF2, PKP3, STK17B, RADIL, LINGO3, AKT2, KIT, KRABD3, HCN4, KCTD2, GRM4, HIF3A, POGK, IL16, CR2, CAPN10, PFKFB4, ZNF780B, CNTN6, ZIC1,
HCN1, TMEM132C, SLC1A3, SLC1A6, TBX3, PAPPA2, SYTL3, SMG1, SMOX, MRPL46, TMC3, NAV2, RABEP1, A2M, ITFG2, UCP1, EXOC6B, MSI1, VPS26B, EBF1, DENND4C, IER3, SLCO1B3, CEP152, EPHB1,
GRIK2, PLPP6, P2RX4, MRTFB, TMX3, STRIP2, KCNA6, ARHGAP20, DAO, MLPH, MRPL16, DARS1, C1orf198, VAMP3, SLC35D1, CBLN3, SCFD1, IPO5, TSPAN31, MPP3, DOCK9, GIT2, TRIM10, TMEM41A, EHD2,
MRPL3, SLC20A2, SELENON, RAPGEFL1, VMAC, KCNK10, GFOD1, LURAP1, KCNC1, C1RL, RUSC1, SYBU, POLR2J, HUNK, CDON, CCDC137, MYO10, ZNF518B, POLE4, TM2D2, ETV1, PALS2, ABHD3, DGKD, PKD2L2,
CALU, IFTAP, GLDC, RPH3A, SEMA7A, FBXO33, HELT, CAMKK2, ITPRID1, THOC2, FAM117A, PTPN13, AP1S2, OR4E2, CCDC97, WNT3, ORAI3, TMEM109, ARHGEF37, PCDHGC3, KLF8, CLDN5, ELOVL6, RPS6KA5, CHD7,
CDC42EP1, PPP1R16B, SAMD8, GSAP, PAGR1, SEC31B, PCP2, CCDC116, IL6ST, GLI1, AUTS2, RAB34, TOB2, RGS8, SEMA3A, MTMR4, DUSP5, LRRC20, TMEM204, TFF1, TLNRD1, PRDM16, SRGAP3, TMEM135, BRPF1,
THRAP3, ASPH, ITGA3, GSKIP, SPTB, CCL3L3, DBNDD2, OR52I2, MAPKBP1, C20orf141, INPP5E, GRAMD2B, SH2D6, HERC3, RARRES2, NCOA1, ALS2, TTLL4, PSPC1, ATP1B2, SMARCD2, HPCAL1, SERINC2, NHSL1, MAP3K14,
ARHGAP26, HSPA14, SHISA6, RHOBTB3, INCENP, TIMP4, TRIL, TPST2, JHY, CCDC90B, DPP6, C18orf32, POLR1B, ZBTB46, AP1AR, ATP2B3, FAM20A, IK, PES1, RPS6KA1, DGKE, BTBD1, EML5, TRIB1, PPARGC1B,
MTUS1, DUS3L, PCDHAC1, FSHR, PHF3, RBFOX2, UBASH3B, LRCH1, KCNIP4, TTLL3, FAM167A, MYO3A, CALB2, FBXL3, CHST14, DNAJC3, OPRD1, SCN2B, ZNF219, PTPRB, CDK16, FILIP1L, TRMT9B, NAA16, CDH18,
SLC66A2, H1-0, HERPUD2, CEP85, COL5A1, SOX15, DLL4, MYBPC1, UBR7, SMC3, PEBP1, TMEM201, ERC1, RHOU, CNNM1, ZFC3H1, TLE3, STAC, INTS6, TUBB3, LPO, H4C16, GPD1, SAXO5, BTG1,
NEK2, ACKR1, CBFA2T3, VWCE, NR1I2, GALNT13, PDE1C, BOC, PDE6C, GPC6, TTLL10, PIGC, PHACTR4, MTCH2, JMJD1C, ZNF787, CABCOCO1, SHD, ADAMTSL1, GIPC2, ST3GAL2, CLEC16A, FOSL1, CATSPER1, WNK2,
MIER1, GTPBP10, OR1L8, EBF2, WWTR1, PCDHB8, SNX31, PDRG1, PDILT, NTN1, CYP2C8, CCNK, PALLD, WHRN, PHF5A, TMBIM1, PTAR1, SLC37A2, SGMS1, PCDHGB6, PLA2G7, CXCR1, ATN1, CEP120, PSORS1C2,
TOLLIP, WDR20, PVALB, PLA2G2F, GEN1, PPDPF, HAUS5, ME1, MIEF1, DGUOK, RORA, LIN7A, EXPH5, PSCA, CSDC2, MFSD12, ZNF346, GOPC, KIF13A, GRM1, TMC2, PLPP4, ARFGAP1, PCED1A, CDH15,
WSCD2, DPF3, CHERP, UMOD, GSPT1, DACH1, TSPAN2, FRRS1L, VPS13B, UBTF, SYT12, TMF1, ELOVL2, CCDC88A, CRKL, CCNT2, ITCH, NKAIN4, DPP10, TMEM132A, DIDO1, MFAP3L, VSIG1, INPP1, DDIT3,
IL23A, FRMPD4, TUBGCP4, PIGT, SON, WDR54, TRIM3, QRICH2, CA8, ATP1A2, ZNF799, FAM185A, RPRD1B, B4GALT5, LATS2, RAB5IF, ATXN7L1, ZNF521, LOC100506944, OR7A17, CLDN18, SIL1, SLURP1, ZEB1, ARL4C,
PMM2, PI16, BIRC2, SEMA3F, KCNG4, YIF1B, OPA3, PCDHGA3, PLXDC2, GPRC5C, RHOT1, ZNF3, PIK3CA, ZIC2, RBL2, SKI, UBN2, SLC71A1, CLCN3, POFUT2, MRGPRG, DNM3, TPMT, INPP5A, IGLON5,
MRPS25, HECTD4, CREG1, FXR2, PLEKHG2, SLC35E4, OSBPL2, BCAR3, SLX4IP, CDKN1A, HBP1, PLPBP, TMA7, SLFNL1, PROP1, PWWP2A, GM2A, YBX3, GABRA1, RP2, NFKBIL1, NUP153, TNC, LALBA, SESTD1,
CLDN12, RBMS1, SAP130, ZMAT3, ZDHHC24, BOLA1, CD248, IGFBP5, ZFP36L1, UBE2G1, SPATA4, PLEKHO2, AASS, MRPL49, CLMN, SMAD5, LFNG, PIEZO1, CCDC71L, PORCN, PCDHGA2, DKK4, CAPN15, TACR2, DNAJC4,
PALM, SRSF7, ORAI2, CELF4, ECE1, PIM1, NT5M, RCOR2, SPATA25, IFT140, PCSK4, PCDHGA5, SLC26A5, SUZ12, NCOR1, FZD1, KHNYN, PGC, HHEX, MEGF10, SYNE2, MAX, PCDHGA4, TM6SF1, KCNK15,
AIFM3, PPP4R4, ARK2N, DIPK1C, MLLT6, ACTBL2, MDK, INSYN1, MINDY2, ROCK1, SLC7A8, PUS3, FURIN, TMEM145, ASRGL1, AGMO, PUM2, PTGER3, DVL3, TMEM185A, TOB1, CPEB1, CKAP5, TMEM33, RHOD,
PARP6, TMEM81, SCNN1B, NT5C1A, PAX6, MOB4, OR4D6, ZFPM2, PCDHGA8, RAD9B, MBD5, SIX2, SLC2A2, GBF1, PTPN9, PHF2, KLHL9, APLP2, PAN2, RYR1, CYP20A1, EXTL2, AATF, RGS5, PYCR1,
TERF2, RAB3D, AMBN, OR56A4, EIF5, PRKG2, DAGLA, DFFB, BMS1, ZNF687, MAMDC2, AMER3, NINL, TPRKB, CACNG5, RNF43, CABLES1, UBL7, PRIMPOL, SRL, GAPT, OTUD4, WASHC4, SLC39A8, RTEL1,
ODR4, MAZ, PHACTR2, UBE2L6, CACNA1G, PCDHGB4, PLCH2, LHX5, BLZF1, FBXL5, SAPCD2, COL27A1, ADCY1, IMPDH1, NEUROD2, VPS33A, IKZF5, MPV17L2, FOXK1, CCDC169-SOHLH2, ST8SIA2, CYP27A1, APBA3, ISCA2, RNH1,
HYLS1, RNF166, ZNF641, WNT6, MEI4, DTX1, ID2, ADPRHL1, ETFA, TBC1D4, SLC2A1, VLDLR, MGAT5, JRKL, ANKK1, CACNG7, DNALI1, ARHGEF26, POU2F1, MOCOS, SLC7A7, KCNA10, SFXN4, PCDHGB2, PCDHGA7,
TRIM29, SPIRE1, CHGB, SVEP1, PHF8, GOLIM4, UBALD1, DNAI1, COPB2, CLPB, SPHKAP, ID4, TAF9B, GPR3, ELL3, PHKG1, ZIC5, IFNGR2, LUZP2, CABP4, STEAP2, ABHD13, SCRN1, CNKSR3, PCGF2,
SETD7, EPAS1, EPS8L3, PSEN2, MYBPC3, FNDC5, CYP26B1, POLR1F, GJA1, PRDX6, PIGS, LARP4, SLC12A6, CACNB4, PELP1, TRMT61A, FAM181B, LHFPL3, PCDHB15, BNIP5, PSMB9, NCAPD3, IFT57, MRGPRX4, RPS17,
SUN1, BPIFB4, LIMS2, TSPAN15, NUP210L, SPAG8, CTBP2, GRID2IP, TMEM151B, ZFAND5, BMPR1A, AMT, CDIN1, OAS2, MED8, RASA4, SRI, S100G, COX17, RGMA, RNF8, GRB2, PAX2, CACFD1, REG1B,
GNAQ, RGL3, AGTRAP, LDAH, PTPN1, DMRTC2, GTF2E1, CEP57L1, SYT8, ST6GALNAC4, AGFG2, WNT7A, PCDHGA9, OR10S1, GOLPH3, POU2F3, RRAS, KDM6A, GGACT, PLTP, KATNB1, TBKBP1, LRRC8C, C12orf42, TATDN3,
POLDIP3, INTS12, LRRC58, ADAD2, GRIN1, PNPLA3, GLIPR1L2, STAP2, HS3ST1, NXT2, SPINT1, STK36, USP28, FREM1, LSMEM1, COL5A3, SPOUT1, ILDR1, PCM1, DPY19L3, NDST4, PCNX4, PITPNM3, GABRA6, SCYL2,
FTH1, STKLD1, AARD, IFNK, MIPOL1, UGGT1, NWD2, PDCD2L, SLC2A8, ANKEF1, MS4A1, CENPL, PHGDH, DNMT1, TRAPPC11, TAF1C, CORO1B, TMEM89, AMN, RRP15, MGAT2, ZFAND4, SELENOI, ZBTB10, ARL3,
KPNA4, MRPS15, HIPK1, CNPPD1, KLB, SLC7A10, SNED1, NPR1, PTPRA, SRGAP1, RMND5A, UNC5C, NODAL, RNF182, MXRA8, ISLR2, PGM3, MAPKAPK2, TIMM10B, DSG3, DNER, UGGT2, VPS9D1, HNRNPL, LRR1,
ZFP2, MIDN, TMEM74, TRAP1, GLCE, BRD10, SLC12A8, BARX2, UBA1, PATL1, GREM1, MZF1, ZNF592, SLC20A1, ZNF846, ACTL6A, NOBOX, ANK3, ARFRP1, SLC6A6, MAP4K1, GEMIN7, AMELY, PEX7, TEX2,
CCDC66, SLC8B1, PTPN4, AIG1, GPKOW, SMAD1, OSGIN2, SACK1D, CD9, OAT, RECQL, SEPTIN1, CLN6, ALDOC, RPS6KB2, COQ3, ZNF775, NCK1, ZMIZ1, TMEM61, CLCN1

Low expression (457):
POMGNT2 PPFIA3 CRYZ BHLHA15 WDR12 DSG1 STRIP1 LTB4R VILL C2 RABGAP1L HESX1 RGS11 CFAP418 TANGO2 FAM241B TUBA1B RPS28 EZH1 WNT11 POGLUT2 PDIA5 SLC44A4 KHDRBS3 VPS54
LINS1 ACTL6B CENPH SIRT3 PGM2 THBS3 DNAJC8 ERMAP HIC1 GLP2R HES5 ADGRG2 HTR2A FDFT1 CD5 CST5 ALPK1 FSCN2 NIPSNAP3A CACNB1 UGT1A3 GET4 XXYLT1 MAGEB16 PRF1
RIMBP2 TMEM45B CCDC28A ARHGDIA HAUS1 TRPC5 NMUR2 DENND4A HARS2 GABRB1 LAMP5 CSTF2 HYAL3 NRP2 RBL1 GRHPR C1orf35 DDI2 ASCC2 PCGF6 BIK KCNMB3 SPATA19 MTIF2 WDR17
MS4A6A GPR61 HOXA4 HMGCR FUCA2 IQCK PRICKLE2 MTERF2 TERF1 RNF207 CTNNBIP1 ANKRD11 ERBB3 INSYN2A FBXO16 RLN3 NLE1 APC KCNV2 TDRD3 DRAM2 OCRL MFAP2 ARPC5 RBM19
TOR1AIP2 TOR1AIP1 SYN1 SHTN1 GPR45 RALGPS2 DDX42 SLIT3 ENAH ASPDH YIPF4 MGAT1 TMEM120B ARPC1A MATCAP2 GGA2 LRRC55 ZNF366 CHCHD6 ADD2 CETN2 RPS27L PAK3 HTR3A N4BP2L1
MYL6B ATG16L2 LEPROT HSD17B13 WDR47 SKAP1 F11R TGFB1I1 SLC22A17 ACE GRPR DR1 ALOX12 PCYOX1 SLC35B3 CEP250 MACC1 MC4R NUDT15 CST9L NETO1 PTGFR DRC3 GBP7 UNC45A
PDK1 TCEAL9 FBXO32 GPC1 GNL1 NOL12 SLC1A1 HIRIP3 NOL3 RAB27B FGL1 YPEL3 F2 PHKA2 ANKRD2 CCDC181 NXNL1 RPS15 TSLIG3C PKN1 ARL5A FADS3 TRMT1L C1orf54 DNAJC13
RBP4 NKAIN2 SPATA31F1 BSND RNASEH2B NDST2 RPL35A RAB9A PDE4A GSTM3 DUSP26 ARC TRRAP CCN4 CSNK1E ADPGK EID3 ERBB4 NXF1 SLC12A9 CDH8 ASPHD2 ATL1 FBXW10 C3orf70
LRP3 EFHD2 SAP18 GALK1 LMO7 CARM1 CDKN2C IMP3 CD5L SLF1 SEPTIN14 BCKDK TMEM72 TRH TMEM258 ARFIP2 RGS4 EP400 IL18BP CCR5 FDPS GABRG3 LRRC8B SH3BP5L APLP1
NPC2 DYNLL1 SLC66A1 BSCL2 IL27 NME3 CALCRL ANPEP CLTA ATP10A ALDH1B1 PHF12 ENTPD5 GABRB3 MAP3K11 VPS37C PLA2G4B FBF1 RGS7 GTF2A1 UPP2 TNFRSF19 FBP2 TMEM39B FABP3
MYH11 CEP170B TMEM125 NARS2 MTMR10 TMEM9 GLIS2 DKK3 SGK2 HACE1 VPS16 RALYL LDAF1 MINAR2 CCS KRT23 ITGB3 IL2RG CYRIB FZD2 REXO2 KCNT2 CRTAC1 EXOSC2 LSM6
PDLIM1 PATZ1 EVI2B CLDN6 DPYD KRCC1 SLC6A7 EVC SHQ1 SNAPC1 PITX3 CATSPERZ MEST CXCL17 CCDC184 CCNJ TGFBRAP1 PLBD1 ATXN7L3B GOLT1A CD96 PTF1A RGMB RSAD1 PPIA
FANCE CREM ARF5 YLPM1 SWI5 MTMR6 CSK ARHGEF1 CASTOR1 AKAP3 KLHL21 PITHD1 HGFAC TSPAN10 MRPL38 GJB4 URGCP ADCK5 TM7SF2 AURKA CDRT4 CWC25 CMPK1 RPL23 PFDN1
TMEM176A IL27RA NUDT16 EFL1 HMCES SSH3 ALX3 WDR1 SORCS1 RALBP1 TTC3 SEC61A2 RFC4 TENT5A RRP7A XRCC3 PGRMC1 POLR3C PLA2G6 PPM1E ATG4A PSMA7 MATN4 SLC35G6 EPHA5
CCNC CBLC TBC1D14 GALNS THRB CSNK1G2 EIPR1 HINT2 LANCL2 FIGLA MATK OSBPL5 CCNE1 PLD3 SH3BP4 HDAC5 GTF2H1 VSNL1 FBXW2 ARMC6 MRPL32 NDUFS6 MARF1 AP2A2 TLR1
UCHL1 FAR1 CELA1 IL4 NID2 RABEPK PIP4K2A TROAP YME1L1 MMP23B TMEM150A ATP12A OR2T1 PTPRN GFI1 KLHL10 ATP6V0C MYCBP2 DMXL2 NSG2 GKN1 DTYMK GRIPAP1 BEND5 TCL1A
ULK3 MYO1C TYW2 PPID NMT1 CDC42EP2 LRRC14 TIMM50 SHOC2 NECAB1 HEXIM1 MED7 KHK TOR1B DHRS1 ZSCAN22 ZMYND8 HSP90AB1 ZNF558 PTP4A2 RPS6KA4 MBL2 PDLIM7 CDC14A BAMBI
XPO7 ATMIN ZFYVE19 FARS2 TIPIN AFG1L SHISA4 IQCJ MYH4 NCR1 COG2 VRK2 ANGPTL7 KLHL20 SSBP2 MSLN TGM4 TAGAP AFF3 ARHGEF25 COMT ZSWIM6 TFPT TLE1 CDK9
MLLT11 CEP192 ZNF106 DDN MAP2K2 KIAA1328 OSCP1
